decreased phosphatidylinositol-4,5-bisphosphate level in plasma membrane
Schizosaccharomyces pombe, PomBase single-locus phenotype annotations

A cell phenotype observed in the vegetative growth phase of the life cycle in which the amount of phosphatidylinositol-4,5-bisphosphate measured in the plasma membrane is lower than normal.

Identifier: FYPO:0006625
Synonyms: decreased 1-phosphatidyl-1D-myo-inositol 4,5-bisphosphate level in plasma membrane; decreased phosphatidylinositol-4,5-bisphosphate level in cell membrane; decreased phosphatidylinositol-4,5-bisphosphate level in plasma membrane during vegetative growth; decreased plasma membrane phosphatidylinositol-4,5-bisphosphate level; decreased plasma membrane PI(4,5)P2 level; reduced phosphatidylinositol-4,5-bisphosphate level in plasma membrane
Parent terms: is a decreased phosphatidylinositol phosphate level in plasma membrane

Genes whose perturbation gives this phenotype (4):
- cfr1 (CHS5-like protein Cfr1): cfr1delta (deletion, microscopy) PMID:39540318
- duc1 (protein duc1): duc1delta (deletion, microscopy) PMID:39239853
- efr3 (protein efr3): efr3delta (deletion, microscopy) PMID:29975157
- its3 (1-phosphatidylinositol-4-phosphate 5-kinase): its3-1 (amino_acid_mutation, Not assayed or wild type, microscopy) PMID:29975157; its3-1 (amino_acid_mutation, Not assayed or wild type, cell growth assay) PMID:10950958
